Disease: Spontaneous, recurrent epistaxis
Species: Homo sapiens
Database: DisGeNET, all sources
UMLS: C3809715
Class: Sign or Symptom

Score 0.1 to 0.3 (10):
ACVRL1 ENG GDF2 GP1BA GP1BB GP9 ITGA2B ITGB3 MYH9 SRC

Score below 0.1, mostly text-mined (1):
PCYT1A
